Gene list: growth phase culture
Species: Homo sapiens
Database: Harmonizome dataset TISSUES Text-mining Tissue Protein Expression Evidence Scores
Description: The characteristic periods in the growth of a bacterial culture, as indicated by the shape of a graph of viable cell number versus time. (BRENDA Tissue and Enzyme Source Ontology, BTO_0001900)
Set type: tissue
Association: protein-tissue associations from automated text-mining of biomedical literature
Measurement: association by text-mining

Genes (124):
- KIRREL3-AS3 (KIRREL3 antisense RNA 3)
- GFM2 (GTP dependent ribosome recycling factor mitochondrial GFM2)
- CLPB (ClpB family mitochondrial disaggregase)
- OXSM (3-oxoacyl-ACP synthase, mitochondrial)
- RPL10 (ribosomal protein L10)
- LYZ (lysozyme)
- DCAF7 (DDB1 and CUL4 associated factor 7)
- POLA1 (DNA polymerase alpha 1, catalytic subunit)
- MMAB (metabolism of cobalamin associated B)
- PGLYRP2 (peptidoglycan recognition protein 2)
- EXOC3 (exocyst complex component 3)
- AJAP1 (adherens junctions associated protein 1)
- EEF1A1 (eukaryotic translation elongation factor 1 alpha 1)
- KCP (kielin cysteine rich BMP regulator)
- TREH (trehalase)
- KRT84 (keratin 84)
- TGS1 (trimethylguanosine synthase 1)
- DDX19B (DEAD-box helicase 19B)
- NNT (nicotinamide nucleotide transhydrogenase)
- CENPS (centromere protein S)
- ZNF79 (zinc finger protein 79)
- HRC (histidine rich calcium binding protein)
- PPAT (phosphoribosyl pyrophosphate amidotransferase)
- EIF6 (eukaryotic translation initiation factor 6)
- RNASET2 (ribonuclease T2)
- PSD (pleckstrin and Sec7 domain containing)
- CLPP (caseinolytic mitochondrial matrix peptidase proteolytic subunit)
- CYTIP (cytohesin 1 interacting protein)
- NDUFAB1 (NADH:ubiquinone oxidoreductase subunit AB1)
- LRG1 (leucine rich alpha-2-glycoprotein 1)
- CLEC3A (C-type lectin domain family 3 member A)
- NT5C1A (5'-nucleotidase, cytosolic IA)
- CLEC2B (C-type lectin domain family 2 member B)
- ESCO2 (establishment of sister chromatid cohesion N-acetyltransferase 2)
- CLEC10A (C-type lectin domain containing 10A)
- FRY (FRY microtubule binding protein)
- CSN1S1 (casein alpha s1)
- ACO2 (aconitase 2)
- CAT (catalase)
- PTPRB (protein tyrosine phosphatase receptor type B)
- LAMA3 (laminin subunit alpha 3)
- MSRA (methionine sulfoxide reductase A)
- G6PD (glucose-6-phosphate dehydrogenase)
- MLNR (motilin receptor)
- AP2S1 (adaptor related protein complex 2 subunit sigma 1)
- RAD52 (RAD52 DNA repair protein)
- LAP3 (leucine aminopeptidase 3)
- ERCC4 (ERCC excision repair 4, endonuclease catalytic subunit)
- IL31RA (interleukin 31 receptor A)
- MPG (N-methylpurine DNA glycosylase)
- MCAT (malonyl-CoA-acyl carrier protein transacylase)
- RAD51 (RAD51 recombinase)
- CDC6 (cell division cycle 6)
- SCD (stearoyl-CoA desaturase)
- MCM8 (minichromosome maintenance 8 homologous recombination repair factor)
- AK1 (adenylate kinase 1)
- MGAM (maltase-glucoamylase)
- ADD1 (adducin 1)
- CACNA1B (calcium voltage-gated channel subunit alpha1 B)
- CTSE (cathepsin E)
- GLI1 (GLI family zinc finger 1)
- HSPB1 (heat shock protein family B (small) member 1)
- AKR1A1 (aldo-keto reductase family 1 member A1)
- PGD (phosphogluconate dehydrogenase)
- ALPG (alkaline phosphatase, germ cell)
- RAD50 (RAD50 double strand break repair protein)
- ALPL (alkaline phosphatase, biomineralization associated)
- ALPP (alkaline phosphatase, placental)
- HGS (hepatocyte growth factor-regulated tyrosine kinase substrate)
- RBMS1 (RNA binding motif single stranded interacting protein 1)
- NR5A2 (nuclear receptor subfamily 5 group A member 2)
- XPC (XPC complex subunit, DNA damage recognition and repair factor)
- MSH2 (mutS homolog 2)
- VCP (valosin containing protein)
- ALB (albumin)
- AHCY (adenosylhomocysteinase)
- BBOX1 (gamma-butyrobetaine hydroxylase 1)
- MARS1 (methionyl-tRNA synthetase 1)
- SOD2 (superoxide dismutase 2)
- SHMT1 (serine hydroxymethyltransferase 1)
- LIG3 (DNA ligase 3)
- CPB2 (carboxypeptidase B2)
- HSPD1 (heat shock protein family D (Hsp60) member 1)
- APRT (adenine phosphoribosyltransferase)
- CDIPT (CDP-diacylglycerol--inositol 3-phosphatidyltransferase)
- PCK2 (phosphoenolpyruvate carboxykinase 2, mitochondrial)
- CD79B (CD79b molecule)
- MUC5B (mucin 5B, oligomeric mucus/gel-forming)
- CPE (carboxypeptidase E)
- TYR (tyrosinase)
- SARS1 (seryl-tRNA synthetase 1)
- DECR1 (2,4-dienoyl-CoA reductase 1)
- PCK1 (phosphoenolpyruvate carboxykinase 1)
- GLUL (glutamate-ammonia ligase)
- ASPSCR1 (ASPSCR1 tether for SLC2A4, UBX domain containing)
- FBXO17 (F-box protein 17)
- NME1-NME2 (NME1-NME2 readthrough)
- GSTA3 (glutathione S-transferase alpha 3)
- GSTA4 (glutathione S-transferase alpha 4)
- GSTA2 (glutathione S-transferase alpha 2)
- GSTA1 (glutathione S-transferase alpha 1)
- HAS1 (hyaluronan synthase 1)
- EEF2 (eukaryotic translation elongation factor 2)
- CPB1 (carboxypeptidase B1)
- BMP6 (bone morphogenetic protein 6)
- RNASEH2A (ribonuclease H2 subunit A)
- LARS1 (leucyl-tRNA synthetase 1)
- ENO1 (enolase 1)
- FLNA (filamin A)
- HSF1 (heat shock transcription factor 1)
- NME2 (NME/NM23 nucleoside diphosphate kinase 2)
- CDK6 (cyclin dependent kinase 6)
- SRF (serum response factor)
- ASRGL1 (asparaginase and isoaspartyl peptidase 1)
- DHFR (dihydrofolate reductase)
- PNP (purine nucleoside phosphorylase)
- HDC (histidine decarboxylase)
- PRSS50 (serine protease 50)
- CSN2 (casein beta)
- GSTM2 (glutathione S-transferase mu 2)
- CTRL (chymotrypsin like)
- CDK5 (cyclin dependent kinase 5)
- MSH6 (mutS homolog 6)
- MMP7 (matrix metallopeptidase 7)
